Organism: Homo sapiens
Source: Harmonizome dataset Sanger Dependency Map Cancer Cell Line Proteomics
Set type: cell line
Association: gene-cell line associations by differential expression of genes across cell lines
Measurement: protein expression by mass spectrometry

Higher abundance (98):
- AGAP3 (ArfGAP with GTPase domain, ankyrin repeat and PH domain 3)
- WDR43 (WD repeat domain 43)
- CPSF1 (cleavage and polyadenylation specific factor 1)
- MRPL21 (mitochondrial ribosomal protein L21)
- PARVB (parvin beta)
- TDP1 (tyrosyl-DNA phosphodiesterase 1)
- CUL2 (cullin 2)
- DYNC1LI2 (dynein cytoplasmic 1 light intermediate chain 2)
- TAMM41 (TAM41 mitochondrial translocator assembly and maintenance homolog)
- VPS72 (vacuolar protein sorting 72 homolog)
- PEX1 (peroxisomal biogenesis factor 1)
- RABGAP1L (RAB GTPase activating protein 1 like)
- HRAS (HRas proto-oncogene, GTPase)
- EEIG2 (EEIG family member 2)
- ITGA6 (integrin subunit alpha 6)
- ZNF326 (zinc finger protein 326)
- JAGN1 (jagunal vesicle mediated transporter 1)
- NT5DC2 (5'-nucleotidase domain containing 2)
- KIF21A (kinesin family member 21A)
- LOC105376559
- RRP1 (ribosomal RNA processing 1)
- RWDD1 (RWD domain containing 1)
- PRR11 (proline rich 11)
- MRPL57 (mitochondrial ribosomal protein L57)
- HOXC10 (homeobox C10)
- GOLGA3 (golgin A3)
- BAZ1B (bromodomain adjacent to zinc finger domain 1B)
- DCTN1 (dynactin subunit 1)
- NF2 (NF2, moesin-ezrin-radixin like (MERLIN) tumor suppressor)
- TOMM20 (translocase of outer mitochondrial membrane 20)
- NOL6 (nucleolar protein 6)
- ABCC6 (ATP binding cassette subfamily C member 6)
- FTSJ3 (FtsJ RNA 2'-O-methyltransferase 3)
- MYO7A (myosin VIIA)
- PPM1F (protein phosphatase, Mg2+/Mn2+ dependent 1F)
- TFB1M (transcription factor B1, mitochondrial)
- CTCF (CCCTC-binding factor)
- DDX52 (DExD-box helicase 52)
- SH3GLB1 (SH3 domain containing GRB2 like, endophilin B1)
- NEO1 (neogenin 1)
- SLC35D3 (solute carrier family 35 member D3)
- DDX39A (DExD-box helicase 39A)
- TICRR (TOPBP1 interacting checkpoint and replication regulator)
- SRGAP2 (SLIT-ROBO Rho GTPase activating protein 2)
- MCFD2 (multiple coagulation factor deficiency 2, ER cargo receptor complex subunit)
- UTP20 (UTP20 small subunit processome component)
- REXO4 (RNA exonuclease 4)
- TH (tyrosine hydroxylase)
- IGFBPL1 (insulin like growth factor binding protein like 1)
- PIN1 (peptidylprolyl cis/trans isomerase, NIMA-interacting 1)
- CDC40 (cell division cycle 40)
- WIZ (WIZ zinc finger)
- GPHN (gephyrin)
- PRKCD (protein kinase C delta)
- PRIM2 (DNA primase subunit 2)
- SWAP70 (switching B cell complex subunit SWAP70)
- NOM1 (nucleolar protein with MIF4G domain 1)
- RBM14 (RNA binding motif protein 14)
- MATR3 (matrin 3)
- SLC27A4 (solute carrier family 27 member 4)
- PROSER2 (proline and serine rich 2)
- SS18 (SS18 subunit of BAF chromatin remodeling complex)
- SON (SON DNA and RNA binding protein)
- BRIX1 (biogenesis of ribosomes BRX1)
- EHMT1 (euchromatic histone lysine methyltransferase 1)
- DOCK9 (dedicator of cytokinesis 9)
- MRPS21 (mitochondrial ribosomal protein S21)
- KRT5 (keratin 5)
- MEAF6 (MYST/Esa1 associated factor 6)
- MRPL37 (mitochondrial ribosomal protein L37)
- NCOA5 (nuclear receptor coactivator 5)
- C1D (C1D nuclear receptor corepressor)
- C1orf174 (chromosome 1 open reading frame 174)
- MED15 (mediator complex subunit 15)
- UTP3 (UTP3 small subunit processome component)
- POLR1E (RNA polymerase I subunit E)
- ITGB4 (integrin subunit beta 4)
- ZNF296 (zinc finger protein 296)
- FADS2 (fatty acid desaturase 2)
- TSR1 (TSR1 ribosome maturation factor)
- GGA2 (golgi associated, gamma adaptin ear containing, ARF binding protein 2)
- IGF1R (insulin like growth factor 1 receptor)
- EBNA1BP2 (EBNA1 binding protein 2)
- C20orf204 (chromosome 20 open reading frame 204)
- CNTN5 (contactin 5)
- SIPA1 (signal-induced proliferation-associated 1)
- ERCC6 (ERCC excision repair 6, chromatin remodeling factor)
- TRIM56 (tripartite motif containing 56)
- CHLSN (cholesin)
- TRA2A (transformer 2 alpha homolog)
- RPAP3 (RNA polymerase II associated protein 3)
- EP400 (E1A binding protein p400)
- SEC24A (SEC24 homolog A, COPII component)
- SRSF10 (serine and arginine rich splicing factor 10)
- MEN1 (menin 1)
- NEDE (nephropathy, progressive, with deafness)
- MUC5B (mucin 5B, oligomeric mucus/gel-forming)
- CDKAL1 (CDKAL1 threonylcarbamoyladenosine tRNA methylthiotransferase)

Lower abundance (97):
EEF1E1 ALDOA NUDCD1 VPS35 MTF2 EIF3C EIF2S2 TUBGCP2 ORC2 MOB4 FARSB PSMD2 MTHFD1 DHX38 GMPS API5 SRP68 WDR1 ENTPD8 DDX42 SSB AHSA1 BAG6 PSMA7 EPN1
PSMC3 CPNE1 MRPS6 PSMA6 PSMD14 PTPRF MAPRE1 UBE2V1 OSBP RPLP2 OLA1 NUTF2 PAK2 TSN TUBA4B UBA1 GPI STRN3 PSMA3 PSMD7 TALDO1 ADRM1 PSMC1 OXSR1 COPE
PGAM1 DNAJC2 EEF1G PSMD11 UGP2 PFDN6 ANP32E DNAJA2 TPI1 EIF3I POLR2D PDE12 RTCB NMT1 LOC102723922 PSMB3 NACA KANK1 PSMB1 SAP30BP NAGK TKT HSP90AB2P PSMC5 PSMB4
PRKRA PSMD8 ETF1 SKIC8 PSMD13 RPSA SREK1 PDAP1 NMNAT1 ANXA7 EIF3H LARP1 PITPNB EIF2S1 COPB1 GNL3L OGT DDX1 BAG3 EIF3A KRABD3 ARPC1B

Gene set: 5637
Link: https://cellmodelpassports.sanger.ac.uk/passports/SIDM00807
